Compound: PD089103
Species: Homo sapiens
Database: Probes & Drugs

Targets (5):
- CHRNB2 (cholinergic receptor nicotinic beta 2 subunit): biochemical pActivity 10.54
- CHRNB4 (cholinergic receptor nicotinic beta 4 subunit): biochemical pActivity 7.62
- CHRNA2 (cholinergic receptor nicotinic alpha 2 subunit): biochemical pActivity 10.43
- CHRNA4 (cholinergic receptor nicotinic alpha 4 subunit): biochemical pActivity 10.54
- CHRNA3 (cholinergic receptor nicotinic alpha 3 subunit): biochemical pActivity 7.62
